GO term: N-acetylmuramoyl-L-alanine amidase activity
Species: Gallus gallus
Database: Gene Ontology annotations
Description: Catalysis of the hydrolysis of the link between N-acetylmuramoyl residues and L-amino acid residues in certain bacterial cell-wall glycopeptides.
Identifier: GO:0008745
Parent terms: is a hydrolase activity, acting on carbon-nitrogen (but not peptide) bonds, in linear amides; is a peptidoglycan muralytic activity
Aspect: molecular function
Evidence codes: IBA biological aspect of ancestor; IEA electronic annotation

Genes annotated directly (1):
- PGLYRP2 (peptidoglycan recognition protein 2): enables, IEA; IBA
